# eukaryotic translation initiation factor 3 complex, eIF3e

Organism: Sus scrofa
Source: Gene Ontology annotations
Aspect: cellular component
Evidence codes: IBA biological aspect of ancestor; IEA electronic annotation

An eukaryotic translation initiation factor 3 complex that contains the PCI-domain protein eIF3e.

Genes annotated directly (2):
- EIF3A (eukaryotic translation initiation factor 3 subunit A): part of, IBA
- EIF3E (eukaryotic translation initiation factor 3 subunit E): part of, IEA

Identifier: GO:0071540
Synonyms: eIF3e-containing eukaryotic translation initiation factor 3 complex
Parent terms: is a eukaryotic translation initiation factor 3 complex
